# PMC10886137__F4

Organism: Homo sapiens
Source: Harmonizome dataset PFOCR Pathway Figure Associations 2024
Set type: pathway
Association: protein-pathway associations extracted from figures in published literature
Measurement: association by literature curation

JNK and p38 MAPK signaling pathway of filefish upon Cd exposure (Pathway Figure Optical Character Recognition, )

Genes (8):
ELK1, IL11, IL2, JUND, MYD88, TNF, TRADD, TRAF2

Study: PMC10886137
Link: https://pfocr.wikipathways.org/figures/PMC10886137__F4.html
